# MP_ABNORMAL_PITUITARY_GLAND_WEIGHT

Organism: Mus musculus
Source: MSigDB 2026.2.Mm, Mammalian Phenotype Ontology

anomaly in the average weight of the compound gland suspended from the base of the hypothalamus

Members (9):
Gh Prl Ghr Cdkn1b Zfp521 Wwox Pou1f1 Hsd17b3 Drd2

Exact source: MP:0008937
